# congenital myopathy

Organism: Caenorhabditis elegans
Source: Alliance of Genome Resources disease annotations
Evidence codes: IEA electronic annotation

A myopathy that is characterized by hypotonia and weakness, usually present from birth.

Associated genes (2):
- alp-1 (LIM zinc-binding domain-containing protein;PDZ and LIM domain protein Zasp): implicated via orthology, IEA based on Ldb3 (Mmu)
- hpo-8 (Very-long-chain (3R)-3-hydroxyacyl-CoA dehydratase hpo-8): implicated via orthology, IEA based on HACD1 (Hsa)

Further genes annotated to more specific terms (65):
- act-1 (Actin-1)
- act-2 (Actin-2)
- act-4 (Actin;Actin-4)
- amph-1 (Amphiphysin)
- atn-1 (Alpha-actinin, sarcomeric)
- C26D10.3 (Pyridine nucleotide-disulfide oxidoreductase domain-containing protein 1)
- cav-1 (Caveolin;Caveolin-1)
- ced-1 (Cell death abnormality protein 1)
- clh-2 (Chloride channel protein)
- clh-3 (Chloride channel protein;Chloride channel protein clh-3)
- clh-4 (Chloride channel protein)
- ctns-1 (Cystinosin homolog)
- dnj-13 (DnaJ homolog subfamily B member 13)
- dyn-1 (Dynamin)
- egl-19 (Voltage-dependent L-type calcium channel subunit alpha)
- F53E2.2 (Actin-depolymerizing factor 1)
- F56C11.3 (Sulfhydryl oxidase)
- fln-1 (Calponin-homology (CH) domain-containing protein;FiLamiN (actin binding protein) homolog)
- hlh-1 (Myoblast determination protein 1 homolog)
- hmgs-1 (Hydroxymethylglutaryl-CoA synthase)
- hsp-12.1 (SHSP domain-containing protein)
- hsp-12.2 (Heat shock protein Hsp-12.2)
- hsp-12.3 (SHSP domain-containing protein)
- hsp-12.6 (SHSP domain-containing protein)
- hsp-17 (SHSP domain-containing protein)
- hsp-25 (SHSP domain-containing protein)
- ifa-1 (Intermediate filament protein A;Intermediate filament protein ifa-1)
- ifa-3 (Intermediate filament protein ifa-3)
- ifb-2 (Intermediate filament protein ifb-2)
- igdb-2 (Ig-like and fibronectin type-III domain-containing protein 2)
- jph-1 (Junctophilin-1)
- lev-11 (Levamisole resistant protein 11;Tropomyosin;Tropomyosin isoforms a/b/d/f;Tropomyosin isoforms c/e)
- ltd-1 (Lim and transglutaminase domain protein ltd-1)
- mec-12 (Detyrosinated tubulin alpha-3 chain)
- mlc-1 (Myosin regulatory light chain 1)
- mlc-2 (Myosin regulatory light chain 2)
- mlc-3 (EF-hand domain-containing protein;Myosin, essential light chain)
- mlc-5 (Myosin-2 essential light chain)
- mlc-7 (EF-hand domain-containing protein)
- mtm-1 (Phosphatidylinositol-3,5-bisphosphate 3-phosphatase mtm-1)
- mtm-6 (Phosphatidylinositol-3,5-bisphosphate 3-phosphatase MTMR6;phosphatidylinositol-3,5-bisphosphate 3-phosphatase)
- mtm-9 (Myotubularin-related protein 9)
- mua-6 (Intermediate filament protein ifa-2)
- mup-2 (Troponin T)
- myo-1 (Myosin-1)
- myo-2 (Myosin-2)
- myo-3 (Myosin-3)
- myo-5 (MYOsin heavy chain structural genes)
- pax-3 (Paired box protein 3 homolog)
- rig-6 (Contactin rig-6)
- sdpn-1 (SH3 domain-containing protein)
- tmd-2 (Tropomodulin)
- tnc-2 (Troponin C)
- tnt-2 (Troponin T)
- tnt-3 (TropoNin T;Troponin T)
- tnt-4 (Troponin T, skeletal muscle)
- unc-22 (Twitchin;non-specific serine/threonine protein kinase)
- unc-45 (UNC-45/Cro1/She4 central domain-containing protein)
- unc-54 (Myosin-4)
- unc-68 (Ryanodine receptor)
- unc-89 (Muscle M-line assembly protein unc-89)
- vab-10 (Calponin-homology (CH) domain-containing protein;GAR domain-containing protein;Microtubule-actin cross-linking factor 1;Nesprin-1;Spectrin beta chain)
- viln-1 (HP domain-containing protein)
- zak-1 (Mitogen-activated protein kinase kinase kinase zak-1)
- ZK1128.7 (SHSP domain-containing protein)

Identifier: DOID:0081337
Synonyms: Batten Turner congenital myopathy
Parent terms: is a myopathy
Child terms with annotated genes: congenital myopathy 25 (1); congenital myopathy 26 (1); congenital myopathy 27 (1); congenital myopathy 28 (1); congenital myopathy 29 (1); Compton-North congenital myopathy (1); congenital myopathy 4A (1); congenital myopathy 6 (5); congenital myopathy 1B (1); congenital myopathy 5 (2); congenital myopathy 8 (1); congenital myopathy 10B (1); congenital myopathy 14 (3); congenital myopathy 15 (1); congenital myopathy 17 (1); congenital myopathy 18 (1); congenital myopathy 19 (1); congenital myopathy 20 (1); congenital myopathy 21 (1); congenital myopathy 4B (1); congenital myopathy 23 (1); hyaline body myopathy (5); congenital myopathy 10A (1); myotonia congenita (8); nemaline myopathy (11); congenital myopathy 1A (1); congenital structural myopathy (35)
